Organism: Mus musculus
Source: Enrichr library MGI Mammalian Phenotype 2017
Set type: genes associated with a phenotype

Genes (15):
- Efna1 (ephrin A1)
- Epha3 (Eph receptor A3)
- Has2 (hyaluronan synthase 2)
- Hey2 (hairy/enhancer-of-split related with YRPW motif 2)
- Hhex (hematopoietically expressed homeobox)
- Mycn (Mycn proto-oncogene, bHLH transcription factor)
- Myl7 (myosin, light polypeptide 7, regulatory)
- Notch1 (notch 1)
- Pofut1 (protein O-fucosyltransferase 1)
- Ptpn11 (protein tyrosine phosphatase, non-receptor type 11)
- Senp2 (SUMO/sentrin specific peptidase 2)
- Smad6 (SMAD family member 6)
- Snai2 (snail family zinc finger 2)
- Ssr1 (signal sequence receptor, alpha)
- Zfpm2 (zinc finger protein, multitype 2)

Gene set: MP:0008825 abnormal cardiac epithelial to mesenchymal transition
